Gene set: Hyperthyroidism
Species: Homo sapiens
Database: Harmonizome dataset DISEASES Text-mining Gene-Disease Association Evidence Scores 2025
Description: A thyroid gland disease that involves an over production of thyroid hormone. (Human Disease Ontology, DOID_7998)
Set type: disease
Association: gene-disease associations from automated text-mining of biomedical literature
Measurement: association by text-mining

Genes (735):
TSHR TG TPO SERPINA7 TRH PTH INS THRB DIO2 SLC16A2 TSHB ALB POMC GPT PRL SLC5A5 CRP THRA SHBG IGF1 CTLA4 TXNRD2 BGLAP REN ACE
SLC16A10 IL6 SST CD274 ATP5PO SLCO1C1 KCNJ18 LEP PDCD1 TNF GNAS NPPB PXDN PXDNL PTPN22 TNFRSF25 CD4 TTR MYH14 IL1B GCG IFNG IFNA1 DIO3 CD8A
DIO1 ESR1 GPT2 AGT IL2 UCP1 ATP12A ATP4A FGF23 ADIPOQ CST3 F2 GHRL CGA CKB CKM CKMT2 CKMT1B FOXE1 TNFSF11 APOB IGF1R IFNA2 IL10 PAX8
HLA-DRB1 GPX3 NPPA GNRH1 CD40 VWF IL1A SLC26A4 IFNA7 CRH IFNA6 IFNA10 IFNA16 IFNA13 IFNA21 IFNA4 IFNA14 IFNA8 IFNA5 IFNA17 TGFB1 FCRL3 AKT1 GPX2 GPX7
GPX6 GPX5 GPX8 GHRH KCNA5 BRAF TNFRSF11B HLA-DQA1 F3 NPY PDCD1LG2 KCNJ2 UCP3 SLC2A4 TNFRSF10A ATP2A2 SOST PPARG AVP RET IL17A CYP19A1 IL4 DNAH8 GHR
NKX2-1 CXCL8 AMH CASR MYH6 IYD OXT PTHLH MAOB TNNI3 MAOA ACE2 APOA1 SCN4A PRKACA FOXP3 PRKACG PPARGC1A PRKACB PIK3C2A THRSP MTOR AGRP CD28 GH1
DUOX2 SERPINE1 CACNA1S EPO MPO DUOXA2 CD80 INSR EDN1 ADRB2 GC PDE8B GHSR PIK3CA NR3C2 PPARA PTPRN ADRB3 MB ADRB1 CSH1 FGF21 GAPDH PIK3CB PRTN3
TGM2 PIK3CG AGTR1 IGFBP3 HLA-B SLC30A10 ICAM1 ACP5 PIK3CD GAD2 SLC30A8 HLA-DQB1 HMGCR TOR1A CCL2 AIRE CD40LG FSHR DPP4 CD52 CSH2 JUN CETP IFNB1 LPL
FNDC5 TP53 CXCL10 KCNE3 SLC2A2 RETN CD86 F8 SSTR5 SELENOP BCL2 CASQ1 RNF213 BDNF PRKAR1A RYR2 EGFR ACTB RETNLB HP TRHDE AFP NR5A1 CSF3 SCN5A
MC4R SSTR2 CSF2 CREB1 NUDT10 KCND2 CYP27B1 LHCGR CTNNB1 MUSK GH2 NOS3 GJA5 DUOX1 SECISBP2 IL18 GAST GLP1R CYP3A4 KCNQ1 HCN4 NFKB1 CYP7A1 TRHR SLC12A3
STAT3 TBX19 RNASET2 SPP1 KCNE2 UCP2 CD19 TAAR1 NCOR1 CP CYP27A1 HLA-DQA2 LAG3 LDLR B2M TTN HLA-A KCNA3 BCHE ALK PROP1 ESR2 IL2RA LGALS3 GSR
IL13 KCND3 FOS APOE IGF2 MTHFR NCAM1 HLA-C MEN1 IL5 CRYM FGF7 KCNH2 LRP5 CASP3 FSHB LPA TNFSF13B SLC5A2 CEACAM5 PLG EGF FGF10 GJA1 FGF8
CHGA PTGS2 MSTN FGF18 NAMPT RUNX2 PDK4 FGF4 SERPINC1 ERBB2 MYH7 FN1 PCSK9 TLR4 GLIS3 FGF3 KLF9 EDNRA MAPK3 FGF17 CYCS SERPINA6 VCAM1 FGF16 ALPL
TAC1 FGF6 LIPC GPR174 SREBF1 FGF2 FGF20 AHSG FGF22 GPHRA CAPZB CD34 FGF9 TAS2R42 CARTPT IL16 FGF5 MMP9 CTSK PDE10A PIK3C3 AR HIF1A TNNT2 G6PD
CXCL9 XDH MME SIRT1 CA1 COL1A2 NRG4 MBP HSD11B2 SREBF2 PLAT LIPE CYP2R1 H6PD TMPRSS2 PON1 DKK1 FASLG ARRB1 KIT CCL5 PPIG BACH2 POU1F1 HTR1A
KNG1 KCNE1 FCGR3A JAK2 NGF PDE5A HAMP FCGR3B CAPNS2 CYP2C9 PYY MMEL1 XPR1 KISS1 RBP4 IRS1 NRAS SCARB1 RHO FLNB PTPRC ZFHX3 CCND1 SI NR3C1
NUP155 SLC35A2 PTEN SLCO1A2 MCU ACHE NPPC GDF15 RYR1 HCRT VIP IL15 SLC7A8 GNAQ SLCO4A1 HNF1A FLT1 CYP24A1 C3 OGA MGAM SEPSECS PITX2 PGR HAVCR2
MYBPC3 ALPI CALM3 SYP CCK NUCB2 WSB1 MBIP CALML3 CD36 PLA1A PNLIP CALML4 CALML6 MLXIPL APP PCNA CALML5 CXCR3 LCN2 ADM MAF CPB2 CD68 CIDEA
CYP2D6 NTRK1 SDF4 KLK3 ZSCAN23 ATP2A1 SLC2A1 STAT1 KDR CD276 TH NFE2L2 DRD2 CXCL11 HMOX1 COL1A1 KCNJ12 IL22 NR1H4 BAX KRAS SRC ENO2 F9 FOXO1
RPS6KB1 SDHB TNFRSF9 HLA-DPB1 KL SELENOS KCNJ5 NF1 MLN LEPR CTSH MMP2 GSK3B LRP2 SCGB3A2 KRT19 LHX3 SERPINA1 TNFRSF4 UGT1A4 GZMB SELE TIGIT ARRB2 PNPLA2
UGT1A8 CD27 NR2C2 TERT KCNN3 BMP2 UGT1A6 CACNA1C UGT1A1 IL7 FGFR1 IGFBP1 TXN UGT1A10 FCGRT UGT1A7 SLC6A3 GPHB5 SP7 NCOA1 CYP11B2 SHH IDO1 GATA4 HNF4A
GOT2 HRAS NKX2-5 SYNPO2L GIP ITPK1 CYP17A1 GATA3 SMTNL1 CYP1A2 FABP1 FABP4 CD5 ICOS TFAM RXRA AZGP1 FOLH1 TNFRSF18 GPBAR1 SH2B3 THY1 GHRHR MAPK1 BMP8B
BMP4 NLRP3 MYOD1 FBXO32 IGFBP5 HTR2C ABCA1 PRF1 ACTA1 DNPEP MUC1 MOG IL2RB C6orf15 MGP PPARD MC2R RAD51B SLN SCARB2 CD38 SDHC AIP ALPP DUOXA1
FLYWCH2 TIMP1 SRL KCNE5 PGF ALPG SMAD2 MYF5 KCNB1 TAS2R38 CYP11A1 MAP2K1 CCN2 F7 CYP2B6 NOS1 LTF GATA2 PPY MYC PPA1 CCL3 GNRHR ENO1 GNAL
PECAM1 PRDM11 TBL1X SSTR1 LGI1 ADRA1B MAFA SLC6A4 STAR HTR2A CAV1 KCNA4 STAT4 TYR G6PC2 ELN MAPK8 IL33 TRIM21 ENTPD2 APOC3 AHR KRT7 MYL2 NR1I2
CPT1A APOA2 TLR2 CXCR4 VKORC1 PTPN11 SDC1 APLN SOX10 SELP HDAC9 PTH1R ABCG5 PDK2 CS IAPP NELFCD IL11 NTS CD1C NR1D1 HSD11B1 LOX PRDM16 CA6
CDC73 LMNA NFATC1 SLC44A4 MED13 FOXO3 MFN2 CALCR MC1R TAC3 CYP11B1 CA13 HAVCR1 FBN1 DPYSL5 NCOA4 FGF19 PTCH1 NRGN UGT1A9 KEAP1 MYD88 G6PC3 HSPA4 LRP4
APOH SLC6A2 GCK CA5B GCGR ROS1 ORM2 FGF13 TNFRSF1A NFKBIA DICER1 CRHR1 CASP8 CA8 ANGPTL8 CYBB GRP PNMT PMCH COMT SCT LCAT GLB1 GLIS1 PDGFRB
CASQ2 ADAMTS13 APOA4 RXRG MYH4 CA5A TBP TNFRSF10B UGT1A5 HLA-G IL3 PDGFRA SERPINA12 SOD1 AADAT FURIN APOM ITGAM NOX4 HPRT1 SMAD3 MAG CD1D IL6R ITM2A
UGT1A3 UGT2B15 SLC26A7 UGT2B17 STAT6 FASN PC ORM1 CFH IGFBP2
